outer CP in caudal cingulate cortex
Homo sapiens, Harmonizome dataset Allen Brain Atlas Prenatal Human Brain Tissue Gene Expression Profiles

Set type: tissue
Association: gene-tissue associations by differential expression of gene across tissues
Measurement: gene expression by microarray

High expression (1212):
SEC14L1, NUB1, RASSF2, OVCA2, POU6F1, RASL10A, ID2, FDFT1, POU3F1, ETV6, MAP1S, AP5B1, NTF3, ATP1A4, ALKBH2, GRAP2, RAPGEFL1, CR2, MUL1, MTHFD1L, TKT, ANKRD27, CSNK1A1, SOWAHC, PNPLA5,
ETV4, SEH1L, LSG1, RPLP0, RAB29, AIMP2, USP7, RAP1GAP2, GGN, GAS2L1, PPRC1, SLC66A1, OR6N2, MBD1, SF3B3, OSBP, TSTD2, WHR1B, AARS1, ATP1A1, FEZ1, ABCA6, KCNK2, AGAP2-AS1, ABTB1,
CPTP, PTPN7, ATF4, INTS4, ZNHIT2, ERICH1, MTCL2, MPP3, EIF4A1, HEATR1, PPM1G, RUSC1, ASB10, GPRC5C, GPR35, TRIM22, GH1, SH3BP2, TSPAN18, CNDP2, SLC25A22, ARMC6, MRPL37, PLPP4, TM6SF2,
PTPN2, LOC100133920, SPRED3, NOP2, ACTBL2, NKAIN1, RPL7L1, TRAF6, ZFAND2B, PCDHB5, SPACA7, EIF5A, PCDHB7, EPHA2, PAX1, YARS1, PRR3, LOC100418883, INTS5, CCDC42, RNPEPL1, EIF4EBP1, C6orf47, STC1, SIRAL1,
SAC3D1, RETREG3, POLL, ECSIT, LOC100129434, CSNK1A1L, CPSF1, SRGAP2C, TCF25, RAB4B, ZNF16, LINC02914, TARBP2, TUT1, KLHL26, ATIC, SMARCA4, MICU1, ZFP64, ST8SIA2, EEF1A1, LINC00301, GALNT10, EIF6, EIF2B2,
ATG4B, OR52R1, ABCF2, WNT11, PLA2G5, PDCD2, PTDSS1, CLCN7, FLJ42627, NFIX, BZW2, CNOT10, RSL1D1, EMD, OR5H1, GDI1, EEF2, UGT1A9, PTP4A2, RPLP2, AFF3, GRIK5, POU2AF2, ANKRD34B, AAR2,
URGCP, WDR18, RNPS1, ARMS2, SNAI2, DHX37, EIF3B, CTPS1, LPAR2, PI3, CCT3, UXS1, CSNK1A1P1, TBCCD1, RRP9, LOC728739, ZBTB5, ANKRD13B, RMND5B, AP1B1, PSMD3, MSMO1, TNR, RABGGTA, RHOQP3,
PRG3, KIF3C, UNC13D, PGD, DDX21, GRWD1, PGLS, BACC1, FBXO46, SNAPC2, TUBGCP2, EXOC3, GSS, BEST2, ADGRB2, PITX3, SETMAR, FBXO6, EXOC2, NAPRT, FAM131B, TALDO1, BAHD1, FCRL2, FKBP1A,
MOK, MAN1C1, COASY, MYC, RNF25, MRGPRX4, MUC5AC, CLCN1, NOB1, SPEM2, PLK3, ADAMTSL3, NEO1, NAB2, LOC100287015, ESS2, OR8G2P, CCDC28B, IRF2BP1, ADPRS, TEX10, RNF182, MYEOV, OR5D14, LRWD1,
RNF24, PPT2, GAL3ST3, KIAA0753, OR5T3, QTRT1, DUS3L, LOC644794, NTSR1, NELFB, PIAS4, SCD5, VPS16, PWP1, NSMCE3, NUDT17, PGBD4, GAS2L1P2, ECD, FARSA, NOC2L, ETV5, ZNF142, FARSB, AGFG1,
DEFB115, TUBB4A, GTF3C5, BAZ1B, SMIM1, GRAMD1A, TRAP1, MLST8, TRIB3, PRCC, CDC123, SPRR2E, PPME1, ARPC5, B4GALT3, WDR77, ILF2, TUBB2B, MARK2, LRP12, KLF10, LOC644762, NAIF1, ARHGDIA, VARS1,
FLJ40712, EWSR1, MYBPH, FTSJ1, CDKL5, EIF3D, YRDC, ZNF593, DHCR24, AARS2, GNAT2, CIMAP1A, RPL27, XPO5, EMID1, HDHD5, GFOD1, EIF4A1P4, POU3F3, STARD3, SLMAP, SCNN1B, NHSL1, CIAPIN1, EIF4A1P6,
DCTPP1, CTC1, LCE3B, OR7A17, TTTY21, TDRD7, ZFYVE1, HM13, OR2B11, SHISA7, UNC79, PRKACG, IPO13, C1QBP, ZNF296, PAOX, MRPS11, BORCS8-MEF2B, SPATC1L, GPS1, ZSWIM3, OPN4, FAM174C, GATAD2B, KPTN,
TSPAN14, EPS8, OR4X2, MYCN, DBP, SREBF2, TRPV6, CLIP2, TRAPPC3, BANF1, LINC00205, MALSU1, ZNF747, MRPS27, MDH2, KAT5, KDM5D, PRPF4, DLG4, LOC441528, UPK3B, SLC39A2, MRPL24, KAT8, BCL11A,
GGA3, PTCH2, CIZ1, SIRT7, SCAP, TUFM, ZNF250, MACO1, RXRB, BAIAP2-DT, DGAT1, SERPINB13, ACIN1, PPARD, LINC00294, KNOP1, SFXN3, TMEM43, MCOLN1, MASP2, PRSS53, ZYX, JAG2, TINAGL1, ADD2,
ANKZF1, PLA2G6, CLEC12A, PRXL2A, GLI4, POLR3D, SSU72, NFKB2, MED15, REP15, MC5R, ATG13, GPR12, IBA57, HSP90AB1, OGFOD1, TIAM2, ZBTB37, MAPK8IP2, NCAM1, CYB5D1, CCT7, CDK3, SORBS3, MFSD6L,
ALKBH7, LOC148709, MED27, HARBI1, DCTN2, PAFAH1B3, PPP6R2, PTK2B, ITPA, SARS1, PAN2, TLE3, TRUB2, NUBP2, POGK, MCHR2-AS1, TRIM27, SSC4D, CYB5B, PRMT1, SNUPN, EFTUD2, WDR45, EIF4H, ATAD3C,
TENM4, TNPO2, TAF6, TEX261, EDC3, RARG, GIPR, ST7, PTOV1, CTRL, C4BPA, AHCY, ELMO2, WDR20, PFDN6, SPNS2, BCL9L, PPP1R18, BAX, UCK1, LINC00602, SOX12, ITPR1, SSTR4, WDR46,
DNMT1, BLTP2, RALGPS1, MRPS2, MPG, IER2, INAFM1, GET3, WDR48, CA5B, SERBP1, MUC12, KRTAP4-3, LRRC24, LOC100287704, MEN1, HEBP2, ICA1L, SLC41A3, NUDT14, PAM16, MRTFA, SACK1E, ZFTA, DCLK1,
CNKSR2, LILRA4, PLPPR2, TRPC4AP, CTU1, MUCL1, DNM1, CORO7, NFX1, C11orf68, AZIN2, PRR15L, ZNF814, OR52W1, PRAF2, SCAND1, NHP2, RFLNB, AGAP2, MYH1, UCK2, NME3, IER5, LOC339352, TMEM38B,
TRABD, GMPPB, LOC340085, SPRR2D, CETN1, GNAO1, DAZAP2, ALKBH8, ZFTRAF1, HPS4, LDB3, MYO5B, EEF1A2, TMEM167B, KARS1, TRMT1, THEMIS2, BCL2L15, RNF34, SLFN12L, DNAJB3P, EBP, TSFM, CTF1, HARS1,
INHBA, PCIF1, TNS4, SCYL1, DAP3, PPP2R1A, ZDHHC19, ZBTB45, PFKM, DYRK2, EXOSC1, EIF2S2, PWP2, SPTAN1, NXNL2, LETM1, TWF2, LINC01003, ST3GAL2, MRM3, NOC4L, INTS10, COX4I2, MORC2-AS1, AZU1,
MAPK3, TMEM185A, MRPL45, VCP, MYOD1, BYSL, PCDHB16, RUNX1T1, OSBPL2, SLC22A20P, DNAJB5, RCC1, NUTM2F, PSMA5, R3HDM4, FLRT2, ZNF668, OR1J4, GPX2, TMEM150C, TADA2B, CFL1, WDR13, LPL, C1GALT1,
TAAR2, UST, KRTAP10-6, MIR205HG, KCNK12, TTLL12, STIP1, PQBP1, NAV1, OR5AC2, GBF1, FOXJ2, EXOSC6, POTEI, SNX15, INHBE, TSPO2, DDX23, NDST3, GRK1, DMAP1, SSMEM1, OR2S2, DBN1, LOC727983,
FAM50B, FPGS, NTRK3, NLRP6, FAM171A2, MMS19, SNX20, GNPAT, STARD7, HSD17B7, TMEM121, DCAF4, KCNH2, DCTN3, SMIM22, POM121L8P, ELOVL5, TMEM108, YJU2, CELSR3, CRSP8P, DIP2A, E4F1, EPS15L1, ASNS,
HMGA1, OBSCN, MVD, LINC00942, C8orf82, ANAPC5, TTLL1, KRTAP4-4, KLK14, GHRHR, UBN1, GRXCR2, CD1E, LCE1F, CACNA1E, CYRIA, AXDND1, RNASEH1, USH2A, GDF7, RPL9, PHF7, DYM, FTO, RHOB,
PCDHGA12, TMEM101, KCTD10, L2HGDH, C20orf181, MFAP3, KRTAP10-3, IFNG, ABL2, FRMD5, FUT5, BAG5, SPRR2C, KRTAP5-9, CABP5, MTA1, IMP3, PAK4, APCS, SKIC2, MRPL38, WDR72, OTUB1, UCHL1, BLK,
PSMD9, TUBB3, CACNB3, POTEKP, CPT1B, LINC02915, NEIL1, CLPP, SLC19A4P, PIGU, H1-10, TFIP11, ZNF689, GPSM1, CTSE, NLRP2, ARPIN, CAGE1, FAM124A, PPP1R11, MRPL49, LINGO1, PDCD1, KIRREL2, A4GNT,
PKLR, DAZAP1, TRIM46, CYTH2, DUSP4, ZNF566, TMEM44, ADGRG5, VIPAS39, LOC391334, TAX1BP3, WDR81, SCO2, NR2C2AP, SKI, ATP1A3, CLIP3, TACC2, ACTR1A, TUBBP6, TUBA3D, ASB6, TBL3, BCKDHA, LOC646938,
GNB1L, WNK2, ATP2A1, GALNS, RALGDS, KLF2, PRR23B, NDRG3, MYO5BP2, GPR85, HOXB7, SEC61A1, SART1, TNNT2, EIF3L, GSR, GUCY1A2, CXXC1, RPS4X, STYXL1, ABCB8, HAGLR, SIX5, ZFPL1, CD96,
KAT14, JUP, OR6N1, RPL13AP20, ACOX3, LOC440570, TMEM198, HTR6, RPUSD4, ZNF324, OR13F1, NAGK, LINC00482, LOC90784, NR1D1, ACTG1P4, ACTL6B, LDLRAD4, LOXL3, TEDC1, PTPRCAP, POLR1B, R3HDML, VPS9D1, VWCE,
ZBTB18, BSCL2, ZNF574, ZGPAT, NDUFS7, CSNK2A3, KLHDC3, ACACA, PI4KB, LSS, FAM47C, NCBP3, LENG9, IMPDH2, NSUN2, KREMEN1, OSBPL5, ASTL, PPEF1, DDX19B, AFAP1, TBC1D10A, SEMA7A, CNNM1, DLK2,
ELMOD3, POU2F3, TRIQK, PRPF6, SLC35A2, MTX1, KCNK5, ESRP2, LINC01530, KRTAP9-8, TSC22D1, EML1, NME8, CLUH, ATP5F1B, PLEKHG7, FKBP8, DPYSL2, SENP3, PNKP, TNRC18, UBASH3B, SIN3B, ANKH, TAF1C,
INTS15, FLJ38379, VPS28, KLF8, NPY4R, WDR54, EIF2B4, SEPTIN5, ACSM2B, SAT2, PROKR2, SLC5A11, NSDHL, MAB21L4, GPKOW, DPYSL3, YIPF2, PRR13P3, SLAMF9, EIF4G1, WWC1, CCDC12, SCD, DDX49, MSRA,
EMC8, TCOF1, USP10, PHC1, TRPC5, SSX2B, PANK4, EMX1, EXOSC4, YIPF3, ANAPC1P1, NOA1, TUBA3E, C1orf185, INSIG1, CORO1B, QRSL1, SYMPK, DDX24, RAB1B, LMAN1L, PRDM6, BRSK2, LOC390760, YWHAE,
JAKMIP1, SAMD8, CIAO3, DENND6B, NAGPA, GRK7, ARL8A, PSMC1P9, NCAM1-AS1, TAS2R41, GUCA2A, KHDC4, DPM2, C6orf15, HAND1, TTC5, EMC10, DCSTAMP, CARS1, OR6T1, C9orf85, OR4D2, CELA2B, CAPNS2, EOLA1,
RNPS1P1, A1BG, APRT, SLC22A23, PSMD13, ZNF497, FHL5, LOC93622, MIDEAS, AKAP13, LY9, PUM3, OR52N5, SMAP2, RANBP3, CHST11, C19orf25, ERP29, TDO2, LRRC14, GRINA, LAGE3, AUP1, NTHL1, NUP62,
SHC3, AMELY, BRAF, DDX56, KCNG4, PCDHB9, TRGV5, BTN3A1, MTCH2, FGFR4, ZNF239, TTC36, LMO4, CAPNS1, LRRC27, NCOA4, GPR119, ENDOG, POMP, PMVK, CYP2B7P, ZNF833P, CDK16, ZNF488, RBM10,
GOLGA3, ZNF213, TCP1P3, PICSAR, FFAR1, ASAH1, IQCE, AKR1A1, NEURL4, NDUFAF3, TCP1, TLX2, BCL7A, MCUR1, DPH5, EIF3LP3, SCAMP5, C8A, TAF6L, COQ4, CD2BP2, GIPC3, ALOX15B, MRPL44, SF3A3,
PFAS, MTMR3, FASTKD4, JAGN1, PLP2, ZNF414, MAP7D1, FCHO1, XRN2, GDPGP1, BOC, DPH2, EXOC3L1, C9orf57, RAD23A, ADORA2A-AS1, KRTAP10-2, PPP2R5D, LOC100130071, LINC00421, EIF2S3, EXTL1, NDUFS2, CSRP2, KISS1,
LOC100130331, MED25, RBP3, EOLA1-DT, MEF2C, KRTAP22-1, DNAJC18, PLSCR3, ZNF485, HDAC9, HES4, FGD4, STXBP1, SPTBN2, WDR74, UTP11, PARG, OR6W1P, PRRC2B, SLC17A9, FAM234A, NRBP1, PEMT, KLHL33, SNRNP70,
DUSP21, GLB1, ENPP3, SMNDC1, PPIA, SLC35G4, GH2, SPSB3, TMEM203, ZC3H12A, DOK5, MYO15A, UBL4A, KLF7, ABCC12, IRGM, OR52L1, NXF1, BEGAIN, TNF, GNAZ, KRTAP15-1, ATCAY, SH2B2, TBC1D3P5,
DBX1, MPC2, TUBA1C, LOC645181, OR4A47, OPN5, LRCH4, SOHLH2, COX15, AP3B2, SH3PXD2B, TPRN, ADRM1, MAP2K7, SEMA4C, IMPDH1, RPL10, CRMP1, STRADA, NKPD1, OR4A15, ARRB1, PISD, CHST10, TTTY6B,
SLC25A1, MRPL16, BRI3BP, LRRC74BNL, ZNF777, DNAL4, CSNK2A2, GATD3, KYAT1, MSI1, QARS, FOXE3, RUVBL2, ANKRD34A, CAP1, MLX, PRKCSH, LIMCH1, WFS1, ATP5MC2, FLT4, NELFA, PES1, ZMIZ1, MOGAT3,
ATRN, TSLIG3A, PPA1, PROX2, PODXL2, CCL21, NCOA1, ABHD6, PLA2G2D, KCNU1, CLEC4D, TBC1D10B, MRPL54, STRN4, MYBPHL, MGC15885, OR56B1, TMEM80, ZNF775, PCDHA13, MICAL1, THG1L, PDLIM4, PTPRD, CSN1S1,
HTRA2, C11orf42, MCRS1, CTCF, MAFG-AS1, LOC643630, TKFC, BIN3-IT1, CPNE1, C9orf78, PKN1, TSC2, GNB2, NSUN6, SNAP47, METTL13, CIC, KRTAP12-1, NFS1, PPIL2, LPIN2, CALM1, MVB12A, NEUROD2, POTEM,
NSG1, HTR3B, MVK, FAM47A, FLRT1, ASPNAT, DUS1L, TEX13B, ALOX15, METAP1, POLR1E, EIF4ENIF1, MGAT1, DRAXIN, G6PD, OR8B3, FLII, NAP1L4, GLP2R, CCDC120, AMOT, PCBP4, ALG12, PREP, VMA12,
ADAM33, IKBKG, TUBB, GPATCH2L, LRRC15, CEACAM16, KLF1, TIMM13, DPP3, SUGP2, ST6GAL1, SLC5A10, ELAVL3, ARRB2, UBXN1, P2RY10, GPR161, ARPC1A, EIF1AD, LINC00319, MRGPRF, TICAM1, LMTK3, PRB3, PTP4A1,
SLC13A2, NEK8, TAAR8, PMPCA, RASIP1, CUEDC2, POLD2, PSMB3, GDI2, SIGIRR, BRDT, SHISA5

Low expression (394):
DOCK11 UNC119B SMIM3 TBC1D22B TEX9 RHBDL3 APLP2 TC2N RGS16 MTUS1 CITED1 HCLS1 CPD PWWP3B PDE11A PPP1R3B ATG10 CCDC191 HEXB LACTB2 KCTD8 IKZF2 LEPR LOC730101 P3H2
FCGR1BP FSTL5 STX16 IFIT5 PDE8B LINC00926 PLCB4 CTSK SMCO4 TMEM35B ADD3 SPP1 CX3CR1 RGS1 PEG10 ZNF790 PPP1R3D LINC03124 N4BP2L1 PCDH20 KRR1 ALDH6A1 C1QA RNASEL TMBIM1
GXYLT1 MBNL1 TMEM255A MPDZ PIGP GJA1 MGAT4A CDC14B AFG1L OMG KAT2B IGSF11 PALLD LCP1 ZNF582 TLR7 CNTNAP4 ADAMTS5 LAT2 MNDA NHLRC3 BARD1 TRAF5 PIGA RGS10
P2RY12 PURB SLC4A4 RASGRP3 SLCO4C1 DENND2A COQ5 MAGEL2 POC1B SUCNR1 MTHFS GPR180 IL15 ATP2B4 BCHE ERVMER34-1 TWSG1 CLGN ZDHHC21 SYNPR GPR34 SEMA5A PYGL GPCPD1 GYG1
LPCAT2 YPEL2 C3 FAM120A AGMAT CRISPLD1 TRAM2-AS1 FBN1 PLOD2 SOX6 PRDM1 SLC16A3 PHTF1 WHAMMP3 NIBAN1 ITM2B MAOA NEMF PIP5K1B TGDS RASAL3 LOC100270746 DARS1 ZCCHC9 EYA1
IL33 GCH1 PAPSS2 NAPEPLD GIMAP5 HMGN5 RLN2 LOC150519 PAM PAG1 PYCARD CCDC25 PTPRR NDUFAF8 SYTL4 DNAJC3 AHSA2P ZWINT CENPC LURAP1L RNASE6 ALOX5AP MREG MYOZ2 ITPRID2
B4GALT4 LYRM2 SUOX KANSL1-AS1 C3orf70 LY96 PSME2 C22orf39 SYCE1L LOC100128239 TLR4 VSIG4 NRXN3 IFI30 ZNF484 PTPDC1 CH25H IMMP1L ANKRD19P VAT1L GRAMD2B SEPHS1P4 HLA-DRA CDO1 DERA
CUZD1 PURA ISM1 TSHZ1 MGST1 TMEM164 VSIG1 STEAP1 IFT70B RAB32 SLC35G2 CENPE NOTCH1 TMEM18 DZIP1L PLEKHG7 DNAI4 GLMN TGFBR2 MYBL1 SNX2 PXDC1 LRRC8C VWA5A LGALS7B
APOBEC3F CENPN SERPINB8 CDC14A LMO2 NID2 CREBL2 ANXA3 HPGDS NCAPG USP53 EDN1 VAV3 P2RY13 BLM FKBP9 EPHB3 EFCAB14 TP53I3 FAM222A FAM91A1 TMEM263 SETD9 ADAMTSL2 NIPAL3
GADD45B SKAP2 LIFR CMKLR1 KDSR FOXO1 LOC441204 CALB2 SLC9A9 TENT5A SOX2 EVI5 CCDC148 HMOX1 CGNL1 HEATR5A LPAR4 PSMA3-AS1 FCGR1A CHAF1B PHLDB2 WIPI1 B2M OAZ3 DHRS9
QKI ETS1 FAM120AOS PBK TANC1 LAPTM5 CEP43 NINJ1 DSP DLEU2 LDHD CLEC2B TPBG ARHGAP28 LGALS16 HCAR1 TRIL CEBPD SLC2A4RG CREM EEF1E1 S100B JAG1 PTAR1 FOXN3-AS1
EEIG1 LINC00467 SGCE NUF2 MERTK LCP2 PAQR8 BRCA1 ZNF521 SUGT1P3 ESCO2 CMC2 ASPM ARHGAP6 C1QB ZMAT1 PDZRN4 RDX MAP3K5 ADAP2 NCAM2 STK39 UTRN CYBB ITGB2
NMI ADGRA1 GRIK1 CIT PHYH WSCD1 HBG1 PPARGC1A RASSF8 KCNJ8 FAH MEIS1 TTC38 MORN2 MKKS HBBP1 PKP4 CDCA7 FAT1 DCUN1D2 KLRC3 WWP1 RAMP1 DENND1B EPS8L2
SYT17 ANO6 CALD1 RAB31 AIF1 LTBP1 TTC23 PLAG1 ARHGAP25 NAGA SMAD5 NDC80 SOX9-AS1 SLC18B1 B3GLCT LINC-PINT ZNHIT6 TMPRSS5 PPP1R1C ATP5ME ANXA5 TUSC1 KDR PCGF5 LRRC34
YPLR6490 GAD2 PNRC2 HBB GOLGA8O NUDT15 GJB2 IRF2 LOC653653 PLSCR4 ZNF735 GYPA SLC6A1 FREM1 TCF7L2 SERPINB6 RTL1 OCLN IL6R TMEM132E PTGR3 FNDC3B TNFRSF11B SLC26A2 SPG11
RIPK2 GMPR LAMA4 PDPN KCNE3 CX3CL1 ITGAE H4C16 SMAD1 COL11A1 LST1 AJUBA CSF1R SYTL2 PLA2G7 RDM1 MTARC2 LRRK2 WLS
